Organism: Homo sapiens
Source: miEAA, miRPathDB GO Biological process mature

microRNAs (159):
hsa-miR-448, hsa-miR-148a-3p, hsa-miR-18a-5p, hsa-miR-32-5p, hsa-miR-135b-5p, hsa-miR-106a-5p, hsa-miR-128-3p, hsa-miR-29c-5p, hsa-miR-93-5p, hsa-miR-125a-5p, hsa-miR-378a-3p, hsa-miR-30a-3p, hsa-let-7a-2-3p, hsa-miR-625-3p, hsa-miR-22-3p, hsa-miR-152-3p, hsa-miR-30e-3p, hsa-miR-101-3p, hsa-miR-30a-5p, hsa-miR-221-3p, hsa-miR-196b-3p, hsa-miR-21-5p, hsa-miR-130b-3p, hsa-miR-205-5p, hsa-miR-376c-3p,
hsa-miR-212-3p, hsa-miR-34a-5p, hsa-miR-92a-3p, hsa-miR-202-3p, hsa-miR-6763-5p, hsa-miR-34b-5p, hsa-miR-494-3p, hsa-miR-1-3p, hsa-miR-7-5p, hsa-miR-135a-5p, hsa-miR-15a-5p, hsa-miR-200c-5p, hsa-miR-19a-3p, hsa-miR-200a-3p, hsa-miR-223-3p, hsa-miR-130a-3p, hsa-miR-26b-5p, hsa-miR-185-5p, hsa-miR-200c-3p, hsa-miR-381-3p, hsa-miR-138-5p, hsa-miR-17-5p, hsa-miR-92b-3p, hsa-miR-548ae-3p, hsa-miR-363-3p,
hsa-miR-519b-3p, hsa-miR-142-3p, hsa-miR-503-3p, hsa-miR-199a-5p, hsa-miR-4799-5p, hsa-miR-144-3p, hsa-miR-31-5p, hsa-miR-203a-5p, hsa-let-7c-5p, hsa-miR-3148, hsa-miR-125b-5p, hsa-miR-96-5p, hsa-miR-34a-3p, hsa-miR-145-5p, hsa-miR-214-3p, hsa-miR-583, hsa-miR-16-5p, hsa-miR-33b-5p, hsa-miR-4328, hsa-miR-203a-3p, hsa-miR-15b-5p, hsa-miR-181b-5p, hsa-miR-4272, hsa-miR-224-5p, hsa-miR-524-5p,
hsa-miR-25-3p, hsa-miR-296-5p, hsa-miR-615-3p, hsa-miR-143-3p, hsa-miR-548x-3p, hsa-miR-30b-5p, hsa-miR-195-5p, hsa-miR-548e-5p, hsa-miR-33a-5p, hsa-miR-133b, hsa-miR-155-3p, hsa-miR-744-5p, hsa-miR-548z, hsa-miR-199a-3p, hsa-miR-100-5p, hsa-miR-23b-3p, hsa-miR-181a-5p, hsa-miR-106b-5p, hsa-miR-892b, hsa-miR-29a-3p, hsa-miR-98-5p, hsa-miR-124-3p, hsa-miR-194-5p, hsa-miR-1181, hsa-miR-3678-3p,
hsa-miR-218-5p, hsa-miR-3150a-3p, hsa-miR-29c-3p, hsa-miR-204-5p, hsa-miR-29b-3p, hsa-miR-301b-3p, hsa-miR-153-3p, hsa-miR-548aj-3p, hsa-miR-126-5p, hsa-miR-133a-3p, hsa-miR-183-5p, hsa-miR-6826-5p, hsa-miR-548ac, hsa-miR-429, hsa-miR-1277-3p, hsa-miR-548aq-3p, hsa-miR-519a-3p, hsa-miR-132-3p, hsa-miR-141-3p, hsa-miR-548bb-3p, hsa-miR-31-3p, hsa-miR-369-5p, hsa-miR-574-3p, hsa-miR-10b-5p, hsa-let-7g-3p,
hsa-miR-4691-5p, hsa-miR-200b-3p, hsa-miR-126-3p, hsa-miR-424-5p, hsa-miR-26a-5p, hsa-miR-9-3p, hsa-miR-206, hsa-miR-320c, hsa-miR-184, hsa-miR-30c-5p, hsa-miR-548h-3p, hsa-miR-503-5p, hsa-miR-27b-3p, hsa-miR-146a-5p, hsa-miR-6838-5p, hsa-miR-548d-3p, hsa-miR-34c-5p, hsa-miR-582-5p, hsa-miR-324-5p, hsa-miR-125b-1-3p, hsa-miR-23a-3p, hsa-miR-155-5p, hsa-miR-451a, hsa-miR-30d-5p, hsa-miR-222-3p,
hsa-let-7c-3p, hsa-miR-182-5p, hsa-miR-140-5p, hsa-miR-452-5p, hsa-miR-519c-3p, hsa-miR-27a-3p, hsa-miR-9-5p, hsa-miR-497-5p, hsa-miR-339-3p

microRNA set: cellular response to organic substance
